Organism: Danio rerio
Source: Alliance of Genome Resources disease annotations
Evidence codes: IEA electronic annotation

Associated genes (1):
- hesx1 (HESX homeobox 1): implicated via orthology, IEA based on HESX1 (Hsa), Hesx1 (Mmu)

Further genes annotated to more specific terms (4):
- nfixa (nuclear factor I/Xa)
- pax6b (paired box 6b)
- pax6a (paired box 6a)
- nfixb (nuclear factor I/Xb)

Disease: septooptic dysplasia
A syndrome characterized by the classical triad of optic nerve hypoplasia, pituitary gland hypoplasia and midline brain defects that has material basis in heterozygous, homozygous, or compound heterozygous mutation in the homeobox gene HESX1 on chromosome 3p14.
Identifier: DOID:0060857
Synonyms: De Morsier syndrome; septo-optic dysplasia; septooptic dysplasias; septo-optic dysplasia sequence; septo optic dysplasia with growth hormone deficiency; SOD
Parent terms: is a autosomal genetic disease; is a syndrome; is a Nervous System Malformations
Child terms with annotated genes: Marshall-Smith syndrome (2); bilateral optic nerve hypoplasia (2)
